# positive regulation of tRNA processing

Organism: Drosophila melanogaster
Source: Gene Ontology annotations
Aspect: biological process
Evidence codes: IMP mutant phenotype

Any process that activates or increases the frequency, rate or extent of tRNA processing.

Genes annotated directly (1):
- RtcB (RtcB RNA ligase): involved in, IMP PMID:26194134

Identifier: GO:2000237
Synonyms: positive regulation of tRNA maturation
Parent terms: is a positive regulation of gene expression; is a positive regulation of tRNA metabolic process; is a regulation of tRNA processing
Regulates: positively regulates tRNA processing
